Kinase: CAMK2G (calcium/calmodulin dependent protein kinase II gamma)
Organism: Homo sapiens
Source: KEA3, PhosD.All library
Content: substrates predicted by PhosD

Predicted substrates (206):
ABL1, ACTN1, ACTN4, ADCY5, AKT1, ALK, ANAPC2, ARRB1, ARRB2, ATF1, ATF2, ATF3, AURKA, BCL10, BMX, BRAF, BSG, BTK, CAMK1, CAMK1D, CAMK2A, CAMK2B, CAMK2D, CAMK2G, CAMK4,
CAMKK2, CASP8, CASR, CDK1, CDK16, CDK2, CEACAM1, CETN1, CHEK2, CREB1, CREB3L1, CREB3L4, CREM, CRK, CSF2RB, CSK, CSNK1A1, CSNK2A1, CSNK2A2, CUL3, CUL5, DYRK1A, DYRK1B, E2F1, EEF2K,
EGFR, EIF2AK2, EIF3A, ELAVL1, ERBB2, ERBB3, ETS1, ETS2, F3, FADD, FGFR3, FGFR4, FLNA, FLNB, FLT1, FN1, FOS, FOXC1, FYN, G3BP1, GABPA, GRB2, GRIA1, GRIA2, GRIA4,
GRID2, GRIK1, GRIK2, GRIK3, GRIN1, GRIN2B, GRK2, GRM4, GRM7, GRM8, GSK3A, GSK3B, HLA-B, HNRNPD, HSF1, ICAM1, IFNAR1, IFNAR2, IFNGR1, IGSF8, IKBKB, IL27RA, IL2RB, IL2RG, IQGAP1,
IRAK1, IRF1, IRF2, IRF9, ITCH, ITGB4, JAK1, JAK2, JUN, JUND, KCNIP3, KCNJ12, KCNJ2, KDR, KIT, L1CAM, LCK, LCP1, LIMK1, LRRK2, MALT1, MAP2K4, MAP3K1, MAP3K3, MAP3K7,
MAPK1, MAPK14, MAPK3, MAPK7, MAPRE1, MTOR, MYL12A, MYOT, NCK1, NFKB1, NIN, NMI, NOMO1, NOMO2, NUCLEOLIN, NXPE4, PAK1, PAK2, PAX5, PDGFRA, PDGFRB, PDPK1, PIK3CA, PIK3R1, PLCG1,
PLEC, PRKACA, PRKACB, PRKACG, PRKCA, PRKCD, PRKCE, PRKCG, PRKDC, PRKG1, PRKG2, PTBP1, PTK2, PTPN11, RAF1, RASGRP3, RELA, RIPK3, RPA2, RPS6KA3, RPS6KA4, RPS6KA5, RPS6KC1, RUNX1, RUNX2,
RYR1, RYR2, SGK1, SH2B3, SHANK1, SIGLEC10, SIK1, SMURF1, SPI1, SPTAN1, SPTBN1, SRC, SRSF11, SRSF7, STAT1, STAT2, STAT3, STAT5A, STAT5B, STAT6, STK11, SYK, TNFRSF1A, TP53, TP73,
TRADD, TRIO, TRPM7, TTN, TYK2, VCAM1
